microRNA set: ATP-dependent activity, acting on DNA (GO:0008094)
Species: Homo sapiens
Database: miEAA, GO Annotations indirect mature

microRNAs (584):
hsa-let-7a-2-3p, hsa-let-7a-3p, hsa-let-7a-5p, hsa-let-7b-3p, hsa-let-7b-5p, hsa-let-7c-3p, hsa-let-7c-5p, hsa-let-7d-5p, hsa-let-7e-5p, hsa-let-7f-1-3p, hsa-let-7f-2-3p, hsa-let-7f-5p, hsa-let-7g-3p, hsa-let-7g-5p, hsa-let-7i-5p, hsa-miR-1-3p, hsa-miR-100-5p, hsa-miR-101-3p, hsa-miR-103a-3p, hsa-miR-105-5p, hsa-miR-106b-5p, hsa-miR-107, hsa-miR-10a-5p, hsa-miR-1183, hsa-miR-1185-1-3p,
hsa-miR-1185-2-3p, hsa-miR-1202, hsa-miR-1206, hsa-miR-1207-5p, hsa-miR-122-3p, hsa-miR-122-5p, hsa-miR-1224-3p, hsa-miR-1226-3p, hsa-miR-1228-3p, hsa-miR-1231, hsa-miR-1233-5p, hsa-miR-1237-3p, hsa-miR-124-3p, hsa-miR-1247-3p, hsa-miR-1248, hsa-miR-1249-5p, hsa-miR-1250-3p, hsa-miR-1251-3p, hsa-miR-126-5p, hsa-miR-1262, hsa-miR-1267, hsa-miR-1271-3p, hsa-miR-1273h-5p, hsa-miR-1277-5p, hsa-miR-128-3p,
hsa-miR-1281, hsa-miR-1286, hsa-miR-129-5p, hsa-miR-1290, hsa-miR-1296-5p, hsa-miR-1301-5p, hsa-miR-1304-3p, hsa-miR-130b-5p, hsa-miR-1321, hsa-miR-1324, hsa-miR-139-5p, hsa-miR-142-3p, hsa-miR-142-5p, hsa-miR-143-5p, hsa-miR-144-3p, hsa-miR-145-5p, hsa-miR-148a-3p, hsa-miR-148b-3p, hsa-miR-149-3p, hsa-miR-151a-5p, hsa-miR-153-5p, hsa-miR-155-5p, hsa-miR-15a-5p, hsa-miR-15b-5p, hsa-miR-16-5p,
hsa-miR-181b-5p, hsa-miR-1827, hsa-miR-183-5p, hsa-miR-186-3p, hsa-miR-186-5p, hsa-miR-18a-3p, hsa-miR-18a-5p, hsa-miR-1909-3p, hsa-miR-190a-3p, hsa-miR-1910-3p, hsa-miR-1915-3p, hsa-miR-192-5p, hsa-miR-193b-3p, hsa-miR-196a-3p, hsa-miR-196a-5p, hsa-miR-196b-5p, hsa-miR-197-3p, hsa-miR-1976, hsa-miR-199a-3p, hsa-miR-199a-5p, hsa-miR-19a-3p, hsa-miR-19b-3p, hsa-miR-203a-3p, hsa-miR-203b-3p, hsa-miR-204-5p,
hsa-miR-205-5p, hsa-miR-2053, hsa-miR-208a-5p, hsa-miR-208b-5p, hsa-miR-20a-5p, hsa-miR-21-5p, hsa-miR-2115-3p, hsa-miR-212-5p, hsa-miR-214-5p, hsa-miR-215-5p, hsa-miR-216a-3p, hsa-miR-216a-5p, hsa-miR-218-2-3p, hsa-miR-218-5p, hsa-miR-219a-1-3p, hsa-miR-219b-3p, hsa-miR-221-3p, hsa-miR-222-3p, hsa-miR-2276-3p, hsa-miR-23b-3p, hsa-miR-24-3p, hsa-miR-2467-3p, hsa-miR-25-3p, hsa-miR-2682-3p, hsa-miR-2682-5p,
hsa-miR-26a-5p, hsa-miR-26b-5p, hsa-miR-27b-5p, hsa-miR-2909, hsa-miR-29b-1-5p, hsa-miR-300, hsa-miR-302c-3p, hsa-miR-302f, hsa-miR-30a-5p, hsa-miR-30b-3p, hsa-miR-30c-1-3p, hsa-miR-30c-2-3p, hsa-miR-31-5p, hsa-miR-3120-3p, hsa-miR-3121-3p, hsa-miR-3122, hsa-miR-3123, hsa-miR-3129-3p, hsa-miR-3133, hsa-miR-3135b, hsa-miR-3140-3p, hsa-miR-3149, hsa-miR-3158-3p, hsa-miR-3160-3p, hsa-miR-3163,
hsa-miR-3164, hsa-miR-3173-3p, hsa-miR-3174, hsa-miR-3175, hsa-miR-3179, hsa-miR-3187-3p, hsa-miR-3190-5p, hsa-miR-3192-5p, hsa-miR-3194-3p, hsa-miR-32-5p, hsa-miR-320a-3p, hsa-miR-324-3p, hsa-miR-324-5p, hsa-miR-326, hsa-miR-328-3p, hsa-miR-331-3p, hsa-miR-335-3p, hsa-miR-335-5p, hsa-miR-338-5p, hsa-miR-33a-3p, hsa-miR-33b-5p, hsa-miR-342-3p, hsa-miR-342-5p, hsa-miR-34a-5p, hsa-miR-34b-5p,
hsa-miR-361-3p, hsa-miR-361-5p, hsa-miR-3612, hsa-miR-363-3p, hsa-miR-3652, hsa-miR-3658, hsa-miR-3663-5p, hsa-miR-3664-3p, hsa-miR-3664-5p, hsa-miR-3667-3p, hsa-miR-3667-5p, hsa-miR-3668, hsa-miR-367-3p, hsa-miR-367-5p, hsa-miR-3671, hsa-miR-3672, hsa-miR-3675-3p, hsa-miR-3677-5p, hsa-miR-3681-3p, hsa-miR-3685, hsa-miR-3689a-3p, hsa-miR-3689b-3p, hsa-miR-3689c, hsa-miR-3689d, hsa-miR-371a-5p,
hsa-miR-371b-5p, hsa-miR-372-5p, hsa-miR-373-5p, hsa-miR-377-5p, hsa-miR-378a-3p, hsa-miR-378a-5p, hsa-miR-381-3p, hsa-miR-383-3p, hsa-miR-383-5p, hsa-miR-384, hsa-miR-3908, hsa-miR-3913-5p, hsa-miR-3919, hsa-miR-3925-3p, hsa-miR-3926, hsa-miR-3927-3p, hsa-miR-3927-5p, hsa-miR-3934-5p, hsa-miR-3942-5p, hsa-miR-3972, hsa-miR-409-3p, hsa-miR-423-3p, hsa-miR-424-5p, hsa-miR-4252, hsa-miR-4257,
hsa-miR-4263, hsa-miR-4267, hsa-miR-4269, hsa-miR-4270, hsa-miR-4271, hsa-miR-4279, hsa-miR-4282, hsa-miR-4284, hsa-miR-4288, hsa-miR-429, hsa-miR-4294, hsa-miR-431-5p, hsa-miR-4317, hsa-miR-4318, hsa-miR-4321, hsa-miR-4325, hsa-miR-4423-5p, hsa-miR-4427, hsa-miR-4430, hsa-miR-4435, hsa-miR-4441, hsa-miR-4443, hsa-miR-4446-3p, hsa-miR-4454, hsa-miR-4458,
hsa-miR-4475, hsa-miR-4476, hsa-miR-4477a, hsa-miR-4487, hsa-miR-4496, hsa-miR-449c-5p, hsa-miR-4500, hsa-miR-4504, hsa-miR-4506, hsa-miR-450a-1-3p, hsa-miR-4511, hsa-miR-4514, hsa-miR-4524b-3p, hsa-miR-4528, hsa-miR-4533, hsa-miR-4537, hsa-miR-455-3p, hsa-miR-4635, hsa-miR-4642, hsa-miR-4649-3p, hsa-miR-4650-3p, hsa-miR-4652-3p, hsa-miR-4666a-3p, hsa-miR-4668-5p, hsa-miR-4676-5p,
hsa-miR-4679, hsa-miR-4680-3p, hsa-miR-4680-5p, hsa-miR-4684-5p, hsa-miR-4692, hsa-miR-4693-5p, hsa-miR-4701-3p, hsa-miR-4701-5p, hsa-miR-4703-5p, hsa-miR-4710, hsa-miR-4712-5p, hsa-miR-4721, hsa-miR-4722-3p, hsa-miR-4722-5p, hsa-miR-4724-3p, hsa-miR-4725-3p, hsa-miR-4726-3p, hsa-miR-4728-5p, hsa-miR-4731-5p, hsa-miR-4735-5p, hsa-miR-4739, hsa-miR-4742-3p, hsa-miR-4742-5p, hsa-miR-4743-3p, hsa-miR-4747-5p,
hsa-miR-4753-3p, hsa-miR-4755-3p, hsa-miR-4756-5p, hsa-miR-4763-3p, hsa-miR-4766-3p, hsa-miR-4768-3p, hsa-miR-4768-5p, hsa-miR-4772-3p, hsa-miR-4775, hsa-miR-4779, hsa-miR-4786-5p, hsa-miR-4789-5p, hsa-miR-4793-3p, hsa-miR-4796-3p, hsa-miR-484, hsa-miR-490-3p, hsa-miR-493-3p, hsa-miR-493-5p, hsa-miR-495-3p, hsa-miR-498-5p, hsa-miR-499a-3p, hsa-miR-499b-3p, hsa-miR-5001-3p, hsa-miR-5002-5p, hsa-miR-5006-5p,
hsa-miR-5007-3p, hsa-miR-5008-5p, hsa-miR-500a-3p, hsa-miR-500a-5p, hsa-miR-5011-5p, hsa-miR-504-3p, hsa-miR-505-3p, hsa-miR-506-5p, hsa-miR-508-5p, hsa-miR-5088-5p, hsa-miR-5089-5p, hsa-miR-509-3p, hsa-miR-5092, hsa-miR-510-5p, hsa-miR-513c-5p, hsa-miR-514b-5p, hsa-miR-5187-3p, hsa-miR-5196-5p, hsa-miR-520d-5p, hsa-miR-520f-3p, hsa-miR-520g-3p, hsa-miR-520h, hsa-miR-524-5p, hsa-miR-526b-5p, hsa-miR-541-3p,
hsa-miR-541-5p, hsa-miR-542-3p, hsa-miR-545-3p, hsa-miR-545-5p, hsa-miR-548a-3p, hsa-miR-548a-5p, hsa-miR-548ab, hsa-miR-548ad-5p, hsa-miR-548ae-5p, hsa-miR-548ak, hsa-miR-548am-5p, hsa-miR-548ap-5p, hsa-miR-548aq-5p, hsa-miR-548ar-3p, hsa-miR-548ar-5p, hsa-miR-548as-5p, hsa-miR-548at-5p, hsa-miR-548au-5p, hsa-miR-548av-3p, hsa-miR-548av-5p, hsa-miR-548ay-5p, hsa-miR-548az-3p, hsa-miR-548b-5p, hsa-miR-548bb-5p, hsa-miR-548c-3p,
hsa-miR-548c-5p, hsa-miR-548d-5p, hsa-miR-548e-3p, hsa-miR-548f-3p, hsa-miR-548h-5p, hsa-miR-548i, hsa-miR-548j-5p, hsa-miR-548k, hsa-miR-548l, hsa-miR-548o-5p, hsa-miR-548s, hsa-miR-548u, hsa-miR-548w, hsa-miR-548y, hsa-miR-550a-3-5p, hsa-miR-550a-5p, hsa-miR-550b-2-5p, hsa-miR-552-3p, hsa-miR-5571-3p, hsa-miR-5579-5p, hsa-miR-558, hsa-miR-5580-3p, hsa-miR-5583-5p, hsa-miR-5587-5p, hsa-miR-5589-5p,
hsa-miR-559, hsa-miR-5590-3p, hsa-miR-561-3p, hsa-miR-564, hsa-miR-5680, hsa-miR-5688, hsa-miR-569, hsa-miR-5690, hsa-miR-5691, hsa-miR-5692a, hsa-miR-5693, hsa-miR-5694, hsa-miR-5696, hsa-miR-5698, hsa-miR-571, hsa-miR-575, hsa-miR-576-5p, hsa-miR-579-3p, hsa-miR-584-5p, hsa-miR-588, hsa-miR-590-3p, hsa-miR-606, hsa-miR-607, hsa-miR-6073, hsa-miR-6077,
hsa-miR-6086, hsa-miR-6089, hsa-miR-6126, hsa-miR-6131, hsa-miR-615-3p, hsa-miR-616-5p, hsa-miR-619-5p, hsa-miR-623, hsa-miR-627-3p, hsa-miR-632, hsa-miR-636, hsa-miR-640, hsa-miR-6499-3p, hsa-miR-650, hsa-miR-6501-5p, hsa-miR-6502-5p, hsa-miR-6506-5p, hsa-miR-651-3p, hsa-miR-6511a-5p, hsa-miR-6512-3p, hsa-miR-6513-5p, hsa-miR-6514-3p, hsa-miR-6515-5p, hsa-miR-6516-5p, hsa-miR-654-5p,
hsa-miR-661, hsa-miR-664b-3p, hsa-miR-671-5p, hsa-miR-6715b-5p, hsa-miR-6720-5p, hsa-miR-6721-5p, hsa-miR-6722-3p, hsa-miR-6722-5p, hsa-miR-6727-3p, hsa-miR-6731-5p, hsa-miR-6734-3p, hsa-miR-6736-3p, hsa-miR-6736-5p, hsa-miR-6742-3p, hsa-miR-6746-5p, hsa-miR-6747-3p, hsa-miR-6754-5p, hsa-miR-6755-3p, hsa-miR-6758-3p, hsa-miR-6759-3p, hsa-miR-6764-5p, hsa-miR-6767-3p, hsa-miR-6771-3p, hsa-miR-6771-5p, hsa-miR-6776-5p,
hsa-miR-6778-3p, hsa-miR-6778-5p, hsa-miR-6779-5p, hsa-miR-6780a-5p, hsa-miR-6780b-5p, hsa-miR-6781-3p, hsa-miR-6783-5p, hsa-miR-6785-5p, hsa-miR-6787-3p, hsa-miR-6788-5p, hsa-miR-6790-3p, hsa-miR-6791-3p, hsa-miR-6796-3p, hsa-miR-6797-5p, hsa-miR-6799-5p, hsa-miR-6805-3p, hsa-miR-6808-5p, hsa-miR-6809-3p, hsa-miR-6811-3p, hsa-miR-6813-3p, hsa-miR-6817-3p, hsa-miR-6819-3p, hsa-miR-6820-3p, hsa-miR-6821-3p, hsa-miR-6829-3p,
hsa-miR-6831-5p, hsa-miR-6833-3p, hsa-miR-6836-3p, hsa-miR-6840-3p, hsa-miR-6847-3p, hsa-miR-6849-3p, hsa-miR-6851-5p, hsa-miR-6858-3p, hsa-miR-6864-3p, hsa-miR-6864-5p, hsa-miR-6868-3p, hsa-miR-6871-5p, hsa-miR-6872-3p, hsa-miR-6873-3p, hsa-miR-6876-5p, hsa-miR-6877-3p, hsa-miR-6878-5p, hsa-miR-6883-5p, hsa-miR-6884-3p, hsa-miR-6885-3p, hsa-miR-6890-3p, hsa-miR-6891-5p, hsa-miR-6893-5p, hsa-miR-7-1-3p, hsa-miR-7-2-3p,
hsa-miR-7-5p, hsa-miR-708-5p, hsa-miR-7106-5p, hsa-miR-7110-3p, hsa-miR-7111-3p, hsa-miR-7112-5p, hsa-miR-7113-5p, hsa-miR-7151-3p, hsa-miR-7153-3p, hsa-miR-7158-3p, hsa-miR-7161-5p, hsa-miR-744-3p, hsa-miR-744-5p, hsa-miR-7515, hsa-miR-758-5p, hsa-miR-764, hsa-miR-765, hsa-miR-766-3p, hsa-miR-766-5p, hsa-miR-767-5p, hsa-miR-769-5p, hsa-miR-770-5p, hsa-miR-7703, hsa-miR-7847-3p, hsa-miR-7849-3p,
hsa-miR-7851-3p, hsa-miR-7853-5p, hsa-miR-7854-3p, hsa-miR-7855-5p, hsa-miR-7975, hsa-miR-7977, hsa-miR-8054, hsa-miR-8055, hsa-miR-8070, hsa-miR-8085, hsa-miR-8087, hsa-miR-873-5p, hsa-miR-874-5p, hsa-miR-877-3p, hsa-miR-887-5p, hsa-miR-891a-3p, hsa-miR-892a, hsa-miR-892c-5p, hsa-miR-9-5p, hsa-miR-921, hsa-miR-924, hsa-miR-92a-1-5p, hsa-miR-92a-2-5p, hsa-miR-92a-3p, hsa-miR-92b-3p,
hsa-miR-93-5p, hsa-miR-940, hsa-miR-941, hsa-miR-9500, hsa-miR-96-5p, hsa-miR-98-3p, hsa-miR-98-5p, hsa-miR-99a-5p, hsa-miR-99b-5p
